# blood vessel endothelial cell proliferation involved in sprouting angiogenesis (GO:0002043)

Organism: Homo sapiens
Source: miEAA, GO Annotations indirect mature

microRNAs (82):
- hsa-let-7i-5p
- hsa-miR-100-3p
- hsa-miR-1224-5p
- hsa-miR-1237-5p
- hsa-miR-125b-5p
- hsa-miR-128-1-5p
- hsa-miR-128-2-5p
- hsa-miR-1304-3p
- hsa-miR-132-3p
- hsa-miR-144-3p
- hsa-miR-1909-3p
- hsa-miR-193b-3p
- hsa-miR-21-5p
- hsa-miR-212-3p
- hsa-miR-216a-5p
- hsa-miR-218-5p
- hsa-miR-25-5p
- hsa-miR-296-5p
- hsa-miR-302c-5p
- hsa-miR-3127-3p
- hsa-miR-3140-5p
- hsa-miR-3143
- hsa-miR-3185
- hsa-miR-3621
- hsa-miR-3680-3p
- hsa-miR-4270
- hsa-miR-4441
- hsa-miR-4467
- hsa-miR-4488
- hsa-miR-4493
- hsa-miR-4505
- hsa-miR-4514
- hsa-miR-4645-3p
- hsa-miR-4678
- hsa-miR-4684-5p
- hsa-miR-4690-5p
- hsa-miR-4692
- hsa-miR-4695-3p
- hsa-miR-4697-5p
- hsa-miR-4709-3p
- hsa-miR-4714-3p
- hsa-miR-4731-5p
- hsa-miR-4751
- hsa-miR-4753-5p
- hsa-miR-4768-5p
- hsa-miR-4772-3p
- hsa-miR-4803
- hsa-miR-496
- hsa-miR-5004-5p
- hsa-miR-5088-3p
- hsa-miR-548c-3p
- hsa-miR-548m
- hsa-miR-5787
- hsa-miR-605-3p
- hsa-miR-6126
- hsa-miR-6132
- hsa-miR-637
- hsa-miR-6511b-5p
- hsa-miR-660-3p
- hsa-miR-6722-3p
- hsa-miR-6724-5p
- hsa-miR-6736-3p
- hsa-miR-6754-5p
- hsa-miR-6756-3p
- hsa-miR-6773-5p
- hsa-miR-6787-3p
- hsa-miR-6808-5p
- hsa-miR-6811-5p
- hsa-miR-6817-3p
- hsa-miR-6833-3p
- hsa-miR-6836-5p
- hsa-miR-6846-5p
- hsa-miR-6848-5p
- hsa-miR-6873-3p
- hsa-miR-6877-5p
- hsa-miR-6890-3p
- hsa-miR-6893-5p
- hsa-miR-7110-3p
- hsa-miR-7160-5p
- hsa-miR-8077
- hsa-miR-940
- hsa-miR-942-5p
